GO term: oxidoreductase complex
Species: Escherichia coli K-12
Database: Gene Ontology annotations
Description: Any protein complex that possesses oxidoreductase activity.
Identifier: GO:1990204
Synonyms: oxidation-reduction complex; redox complex
Parent terms: is a catalytic complex
Child terms with annotated genes: xanthine dehydrogenase complex (3); glycine cleavage complex (4); ribonucleoside-diphosphate reductase complex (4); cytochrome o ubiquinol oxidase complex (4); nitrate reductase complex (8); formate dehydrogenase complex (21); glycerol-3-phosphate dehydrogenase (FAD) complex (4); 3-phenylpropionate dioxygenase complex (4); glycolate oxidase complex (1); ferredoxin hydrogenase complex (2); NADH dehydrogenase complex (14); glutamate synthase complex (2); fatty acid beta-oxidation multienzyme complex (4); alpha-ketoacid dehydrogenase complex (5); respiratory chain complex II (succinate dehydrogenase) (4); phenylacetyl-CoA 1,2-epoxidase complex (4); dihydropyrimidine dehydrogenase (NAD+) complex (2); thioredoxin-disulfide reductase complex (1); GMP reductase complex (1); trimethylamine-N-oxide reductase (cytochrome c) complex (2); glutamate dehydrogenase complex (1); alkanesulfonate monooxygenase complex (1); FMN reductase complex (1); taurine dioxygenase complex (1)
Aspect: cellular component
Evidence codes: IBA biological aspect of ancestor; IDA direct assay; IPI physical interaction; NAS non-traceable author statement

Genes annotated directly (15):
- ftp (FAD:protein FMN transferase): part of, IDA PMID:35344189
- paoA (aldehyde dehydrogenase, Fe-S subunit): part of, IPI PMID:27622978
- paoB (aldehyde dehydrogenase, FAD-binding Fe-S subunit): part of, IPI PMID:27622978; IBA
- paoC (aldehyde dehydrogenase, molybdenum cofactor-binding subunit): part of, IPI PMID:27622978
- preA (dihydropyrimidine dehydrogenase (NAD(+)) subunit PreA): part of, IDA PMID:21169495
- preT (dihydropyrimidine dehydrogenase (NAD(+)) subunit PreT): part of, IDA PMID:21169495
- rseC (regulatory protein RseC): part of, IDA PMID:35344189; IBA
- rsxA (SoxR): part of, IDA PMID:35344189
- rsxB (SoxR): part of, IDA PMID:35344189
- rsxC (SoxR): part of, IDA PMID:35344189
- rsxD (SoxR): part of, IDA PMID:35344189
- rsxG (SoxR): part of, IDA PMID:35344189; IBA
- ynfF (putative selenate reductase YnfF): part of, NAS PMID:14522592
- ynfG (putative oxidoreductase YnfG): part of, NAS PMID:14522592
- ynfH (putative menaquinol dehydrogenase): part of, NAS PMID:14522592

Further genes annotated to more specific terms (95):
aceE, aceF, cyoA, cyoB, cyoC, cyoD, fadA, fadB, fadI, fadJ, fdhF, fdnG, fdnH, fdnI, fdoG, fdoH, fdoI, gcvH, gcvP, gcvT, gdhA, glcD, glpA, glpB, glpC,
glpD, gltB, gltD, guaC, hcaC, hcaD, hcaE, hcaF, hyaA, hybA, hybO, hycB, hycC, hycD, hycE, hycF, hycG, hyfB, hyfC, hyfD, hyfE, hyfF, hyfG, hyfI, lpd,
napA, napB, narG, narH, narI, narV, narY, narZ, ndh, nrdA, nrdB, nrdE, nrdF, nuoA, nuoB, nuoC, nuoE, nuoF, nuoG, nuoH, nuoI, nuoJ, nuoK, nuoL, nuoM,
nuoN, paaA, paaB, paaC, paaE, sdhA, sdhB, sdhC, sdhD, ssuD, ssuE, sucA, sucB, tauD, torA, torC, trxB, xdhA, xdhB, xdhC
